adductor hyohyoid
Danio rerio, ZFIN single-gene phenotypes, by affected structure or process

Hyoid muscle that originates at the opercle and subopercle and inserts into the branchiostegal rays.  The adductor hyohyoid is responsible for constriction of the branchiostegal membrane.

Identifier: ZFA:0000715
Synonyms: adductors hyohyoid; hyohyoidei adductores
Parent terms: is a hyoid muscle; part of hyohyoideus
Aspect: zebrafish anatomy

Genes whose perturbation gives this phenotype (4):
- ext2 (exostosin glycosyltransferase 2): (shortened) ext2<to273b/to273b> ZDB-PUB-140513-351; (increased width) ext2<to273b/to273b> ZDB-PUB-140513-351
- artnb (artemin b): (has fewer parts of type skeletal muscle cell) WT + MO1-artnb ZDB-PUB-110517-3
- gfra3 (GDNF family receptor alpha 3): (lacks parts or has fewer parts of type skeletal muscle cell) gfra3<hh024/hh024> ZDB-PUB-110517-3
- ret (ret proto-oncogene receptor tyrosine kinase): (has fewer parts of type skeletal muscle cell) ret<hu2846/hu2846> ZDB-PUB-110517-3
